osteogenesis imperfecta type 8
Xenopus laevis, Alliance of Genome Resources disease annotations

An osteogenesis imperfecta that has material basis in mutation in the P3H1 gene on chromosome 1p34.2.

Identifier: DOID:0110336
Synonyms: OI8; OI, TYPE VIII; osteogenesis imperfecta type VIII; P3H1-RELATED CONDITION
Parent terms: is a autosomal recessive disease; is a osteogenesis imperfecta
Evidence codes: IEA electronic annotation

Associated genes (1):
- p3h1.L (prolyl 3-hydroxylase 1 L homeolog): implicated via orthology, IEA based on P3H1 (Hsa)
